# regulation of actin cytoskeleton organization (GO:0032956)

Organism: Caenorhabditis elegans
Source: WormEnrichr library GO Biological Process AutoRIF Predicted zscore
Set type: genes predicted for the term from their co-expression with genes already linked to it

Genes (200):
ceh-44, sdn-1, sma-1, jmjd-3.1, cdc-25.2, efn-4, sop-2, epg-7, rig-1, pbrm-1, hlb-1, T28C6.7, unc-70, eat-20, F46H5.4, dpy-22, set-16, myrf-2, mbk-1, atf-2, ttyh-1, dep-1, mig-15, let-413, magi-1,
gap-2, C09F9.2, Y39G10AR.11, sfa-1, nab-1, cnt-2, sax-3, rig-4, mel-11, madd-2, unc-44, epi-1, pezo-1, git-1, mig-10, ldb-1, syd-2, mtm-5, chd-3, col-76, dpy-21, chts-1, atrn-1, col-121, ssl-1,
csk-1, swsn-1, spc-1, gex-2, tln-1, fmi-1, sax-7, lam-2, citk-1, alg-1, hbl-1, ajm-1, sup-26, ncam-1, prp-8, grdn-1, chd-7, ddr-2, top-2, bet-2, hsp-3, ccr-4, vab-10, unc-84, sec-16A.2,
toca-1, aat-3, lin-17, hmp-1, dip-2, dlg-1, rpm-1, dnj-27, frm-5.1, vab-1, clec-78, lrch-1, cdh-3, egl-46, enpl-1, let-268, zoo-1, zag-1, C46C2.2, gei-4, lgl-1, hmr-1, syg-2, sdc-3, tol-1,
K09F5.6, nid-1, mig-38, elks-1, cdh-1, trr-1, ama-1, ten-1, uggt-1, rga-2, ebax-1, afd-1, gck-4, gei-8, igcm-3, rbc-1, sym-1, fasn-1, lam-1, noah-2, pkn-1, lrp-2, sel-2, tag-278, igcm-1,
ifa-3, dys-1, fln-2, cdh-4, nlr-1, mab-20, ced-11, unc-73, crt-1, pqn-87, wdfy-3, let-711, baz-2, plx-2, W05B2.2, syg-1, let-526, C06B8.7, crb-1, dgn-1, lrk-1, sor-1, sup-37, rga-9, vav-1,
W03G11.4, cbp-1, emb-5, W01C8.5, col-99, Y64G10A.7, lam-3, gogo-1, unc-40, jac-1, set-19, Y75B8A.6, rgl-1, dpy-27, unc-5, F10G8.8, pat-3, coh-1, F39C12.1, cdh-5, src-1, hrpr-1, plx-1, sma-9, pop-1,
osg-1, let-418, R09E10.5, noah-1, fbn-1, pqn-65, cam-1, chdp-1, C14B9.2, pdi-2, ptp-3, D2005.6, mig-6, inx-3, dpy-17, apa-2, unc-33, dex-1, vps-50, ptrn-1, shn-1, R03H10.2, F53B3.5, F14B4.1, cdh-9
